# renal vesicle morphogenesis

Organism: Sus scrofa
Source: Gene Ontology annotations
Aspect: biological process
Evidence codes: IEA electronic annotation

The process in which the anatomical structures of the renal vesicle are generated and organized. The renal vesicle is the primordial structure of the nephron epithelium, and is formed by the condensation of mesenchymal cells.

Genes annotated directly (1):
- LHX1 (LIM homeobox 1): involved in, IEA

Further genes annotated to more specific terms (6):
SALL1, KIF26B, SMO, GREM1, SIX2, GDNF

Identifier: GO:0072077
Parent terms: is a morphogenesis of an epithelium; part of renal vesicle development; part of nephron epithelium morphogenesis
Child terms with annotated genes: renal vesicle formation (2); metanephric renal vesicle morphogenesis (7)
